Organism: Homo sapiens
Source: ChEA3 tissue library, all tissues
Content: genes co-expressed with the factor in samples of this tissue

Co-expressed genes (300):
GTF2IRD2, TSPAN10, ZBTB8B, NME7, RP11-307A17.2, FAM221A, ZNF793, MCF2L2, TCF23, HCAR1, ZNF382, OLA1P3, ZBTB8A, CA5A, RPS6KA5, AP4S1, CATSPERG, TRIM73, C2orf92, TSLIG3C, SAG, ZNF506, C4orf36, MPV17L, ZNF556,
WTIP, CCDC122, CHST12, CFAP97D1, SLC35E3, C15orf40, GABPB2, AC156455.2, RP5-1000K24.2, USHBP1, MORN3, NPFFR1, CDKL5, YWHAQP5, ZNF726, PCDHA4, EFCAB12, ZNF665, C5AR2, ZBTB25, PDE6A, C2orf81, CTC-281F24.3, SPATA6L, ELOCP33,
ZNF26, HELB, WDPCP, ZNF713, POLN, ADAMTSL3, SLC25A16, PCDHB1, ZNF70, TMEM213, ZNF674, DAPK2, ZNF891, CTD-2521M24.4, OPHN1, RAD51D, ZNF383, OPA3, ZNF347, ORC4, BCAS4, CYSLTR1, OPRD1, TCEANC2, ZNF445,
SHISA9, PKD1L2, GSTO2, AACS, KIR3DX1, TOGARAM2, INO80C, ZNF8, AC073065.3, ADGRD2, HINFP, RP11-2I17.1, CRPPA, AP006285.1, AP006285.2, CRX, AC110926.4, CNR2, GEMIN6, DISP2, RP11-286N22.8, CFAP69, OR7D2, L2HGDH, ATP1A4,
TMEM212, CMB9-22P13.1, CYB5R5, BCL2L14, HAP1, TMEM236, FAM228B, PEX26, TLCD2, METTL2B, DACT3, TMEM266, RP11-566K19.12, HTN1, ZC3H11D, NCMAP, ZNF850, SLC9A4, FBXO48, PPIAL4G, ASPA, PPP5D1P, CCDC30, FAAP24, ZNF829,
XKR9, OR7E94P, P2RX5-TAX1BP3, ASB3, FOXL2NB, HNRNPA1P54, FFAR4, CCNB3P1, STRC, FTO, HERC2P8, ZNF283, RP11-153M7.3, GTF2IP7, SPIRE2, RP11-15G8.1, HERC2P5, SLC24A4, PAAF1, OLA1P2, NMNAT1, IZUMO2, RPLP0P2, XPNPEP3, ACBD7,
TMEM192, AP1M1, ACOT11, RILPL1, FRK, FAM153CP, SEC14L6, AP1S3, LHFPL5, CEACAM22P, ZNF785, LRRC57, KB-1980E6.2, AC016712.1, F2RL3, ZNF419, NOS1, LPIN1, ZNF716, ZNF99, DAND5, TRIM72, SFXN2, MARCKSL1P2, C1orf167,
RP11-586D19.1, ODF2L, CATSPERB, MOGAT3, LRRC36, USP8, DRC8, RPP14, INTU, RPAP2, ACTG1P9, RP11-153I24.5, SLC4A8, SH2D3A, CFAP74, ALG14, SPACA6, MANSC1, TTC7B, RP11-229P13.2, FAM227A, PDE4C, SLC14A2, DOCK8-AS1, KLHL33,
AGO3, SCLY, LYPD5, MPLKIP, RP11-77H9.1, AFMID, KCNV1, TCTN1, PLA2G4C, ZDHHC24, PDZD7, NUGGC, CFAP92, RP11-10O17.1, RP11-111M22.2, RP11-347C12.3, ZKSCAN3, KCNMB1, RP11-583F2.1, ZNF583, KCNG4, KCNE4, ZNF670-ZNF695, CCL16, AL354828.2,
ABCB9, RP11-570L14.1, INMT, GNRHR2, CABP4, MYLK3, PGBD4, PTGES3L, MRPS17P1, PTGR2, PCDHGA8, CRYBB2P1, ZNF557, FAM241A, STPG1, PLIN5, KCNA7, ABCA9, PKD2L2, TAF8, FBXO27, CTC-543D15.1, ZNF527, MYCBPAP, ANKS4B,
ARHGAP28, CNKSR3, PCDHA9, KCNC4, SCAND2P, WHAMMP3, MKRN9P, TCAF2, METTL21A, KCTD19, MTFMT, ZNF500, ZNF688, CATSPER2, RP5-961K14.2, AC012454.4, AP003068.18, CCDC38, RP11-74M13.4, EFCAB11, SLC27A5, ORC6, NEDD4, ZNF791, CCDC125,
KIAA2012, LINC02210, RP11-551L14.4, TMEM182, ABHD1, SLC36A2, WNT9B, RP11-809N15.3, RP11-1016B18.1, ZNF587, ZNF486, KPNA5, SPINK9, MIPOL1, SLC26A8, ATP10B, ZNF554, RDH13, SLC60A2, AC111200.2, ZNF19, RP11-455G16.1, CSPG4P12, GPR137C, RP11-648O15.1

Transcription factor: ZNF774 (zinc finger protein 774)
